Organism: Homo sapiens
Source: DSigDB
Evidence: PubChem bioassay activity

Targets (3):
- ALOX15 (arachidonate 15-lipoxygenase): Potency 7.9433 uM
- CYP3A4 (cytochrome P450 family 3 subfamily A member 4): Potency 7.9433 uM
- GBA1 (glucosylceramidase beta 1): Potency 7.9433 uM

Compound: CHEMBL12998
